# Midline notching of lower lip

Organism: Homo sapiens
Source: Human Phenotype Ontology gene annotations

Exaggerated indentation at the very middle (midline) of the lower lip.

Genes with this phenotype in their diseases (1):
- SCNM1 (sodium channel modifier 1): orofaciodigital syndrome 19 (OMIM:620107)

Identifier: HP:6000569
Parent terms: is a Abnormal lower lip morphology
